Organism: Schizosaccharomyces pombe
Source: Gene Ontology annotations
Aspect: molecular function
Evidence codes: IBA biological aspect of ancestor; IDA direct assay

Genes annotated directly (2):
- pol4 (DNA polymerase X family): enables, IDA PMID:16120966
- hnt3 (aprataxin-like protein): enables, IDA PMID:21984210; IBA

GO term: single-strand break-containing DNA binding
Binding to damaged DNA containing single-strand breaks (SSBs).
Identifier: GO:1990165
Synonyms: single-strand break-containing damaged DNA binding; SSB-containing DNA binding
Parent terms: is a damaged DNA binding
